Organism: Homo sapiens
Source: Alliance of Genome Resources disease annotations
Evidence codes: IEA electronic annotation; IEP expression pattern

Associated genes (5):
- ACHE (acetylcholinesterase (Yt blood group)): marker via orthology, IEA based on Ache (Rno)
- BDNF (brain derived neurotrophic factor): marker via orthology, IEA based on Bdnf (Rno)
- CRP (C-reactive protein): marker, IEP PMID:19628221
- HTR2A (5-hydroxytryptamine receptor 2A): implicated via orthology, IEA based on Htr2a (Rno)
- TPH2 (tryptophan hydroxylase 2): implicated via orthology, IEA based on Tph2 (Rno)

Further genes annotated to more specific terms (16):
- ADCYAP1R1 (ADCYAP receptor type I)
- ANK3 (ankyrin 3)
- BAX (BCL2 associated X, apoptosis regulator)
- BCL2 (BCL2 apoptosis regulator)
- CASP12 (caspase 12 (gene/pseudogene))
- CASP9 (caspase 9)
- GRIN2A (glutamate ionotropic receptor NMDA type subunit 2A)
- HSPA5 (heat shock protein family A (Hsp70) member 5)
- IL2 (interleukin 2)
- MDM2 (MDM2 proto-oncogene)
- NR3C1 (nuclear receptor subfamily 3 group C member 1)
- NTRK2 (neurotrophic receptor tyrosine kinase 2)
- OPRM1 (opioid receptor mu 1)
- PDIA3 (protein disulfide isomerase family A member 3)
- SIGMAR1 (sigma receptor chaperone 1)
- WFS1 (wolframin ER transmembrane glycoprotein)

Disease: acute stress disorder
An anxiety disorder that has symptom flashbacks, has symptom bad dreams, has symptom frightening thoughts, has symptom avoidance or has symptom hyperarousal of PTSD occurring within one month of a traumatic experience as Acute Stress Disorder or ASD.
Identifier: DOID:6088
Synonyms: acute stress disorders; acute stress disorders, traumatic; acute stress reaction; traumatic stress disorder; traumatic stress disorders
Parent terms: is a anxiety disorder; is a Trauma and Stressor Related Disorders
Child terms with annotated genes: post-traumatic stress disorder (18)
